GOBP_CELLULAR_RESPONSE_TO_IONIZING_RADIATION
Homo sapiens, MSigDB 2026.2.Hs, GO biological process

cellular response to ionizing radiation

Exact source: GO:0071479

Members (63):
- ATM (ATM serine/threonine kinase)
- ATR (ATR checkpoint kinase)
- BABAM2 (BRISC and BRCA1 A complex member 2)
- BARD1 (BRCA1 associated RING domain 1)
- BLM (BLM RecQ like helicase)
- BRCA1 (BRCA1 DNA repair associated)
- BRCA2 (BRCA2 DNA repair associated)
- BRCC3 (BRCA1/BRCA2-containing complex subunit 3)
- CDKN1A (cyclin dependent kinase inhibitor 1A)
- CLOCK (clock circadian regulator)
- CNOT12 (CCR4-NOT transcription complex subunit 12)
- CRYAB (crystallin alpha B)
- CYBA (cytochrome b-245 alpha chain)
- ECT2 (epithelial cell transforming 2)
- EEF1D (eukaryotic translation elongation factor 1 delta)
- EGR1 (early growth response 1)
- ELK1 (ETS transcription factor ELK1)
- FIGNL1 (fidgetin like 1)
- GADD45A (growth arrest and DNA damage inducible alpha)
- GATA3 (GATA binding protein 3)
- GRB2 (growth factor receptor bound protein 2)
- HRAS (HRas proto-oncogene, GTPase)
- HSF1 (heat shock transcription factor 1)
- HUS1 (HUS1 checkpoint clamp component)
- IFI16 (interferon gamma inducible protein 16)
- INO80 (INO80 complex ATPase subunit)
- INTS7 (integrator complex subunit 7)
- KDM1A (lysine demethylase 1A)
- KDM4D (lysine demethylase 4D)
- LCN2 (lipocalin 2)
- LIG4 (DNA ligase 4)
- MAP3K20 (mitogen-activated protein kinase kinase kinase 20)
- MAPK14 (mitogen-activated protein kinase 14)
- MDM2 (MDM2 proto-oncogene)
- MIR21 (microRNA 21)
- NET1 (neuroepithelial cell transforming 1)
- NIPBL (NIPBL cohesin loading factor)
- NUCKS1 (nuclear casein kinase and cyclin dependent kinase substrate 1)
- PARTICL (promoter of MAT2A antisense radiation-induced circulating long non-coding RNA)
- PRAP1 (proline rich acidic protein 1)
- RAD1 (RAD1 checkpoint DNA exonuclease)
- RAD51 (RAD51 recombinase)
- RAD51AP1 (RAD51 associated protein 1)
- RAD9A (RAD9 checkpoint clamp component A)
- RAD9B (RAD9 checkpoint clamp component B)
- RHNO1 (RAD9-HUS1-RAD1 interacting nuclear orphan 1)
- RHOB (ras homolog family member B)
- RPL26 (ribosomal protein L26)
- SFRP1 (secreted frizzled related protein 1)
- SFRP2 (secreted frizzled related protein 2)
- SIRT1 (sirtuin 1)
- SPIDR (scaffold protein involved in DNA repair)
- SWI5 (SWI5 homologous recombination repair protein)
- TANK (TRAF family member associated NFKB activator)
- TGFB1 (transforming growth factor beta 1)
- TMEM109 (transmembrane protein 109)
- TNF (tumor necrosis factor)
- TP53 (tumor protein p53)
- TSPYL5 (TSPY like 5)
- WRN (WRN RecQ like helicase)
- XRCC5 (X-ray repair cross complementing 5)
- XRCC6 (X-ray repair cross complementing 6)
- YAP1 (Yes1 associated transcriptional regulator)
